Pathway: TSH
Species: Mus musculus
Database: NetPath, Enrichment Map gene sets
Note: members projected from human orthologs

Genes (22):
Mapk3, Scrib, Gnai1, Calr, Gna12, Gna13, Gna11, Raf1, Lep, Atp1a1, Gnai3, Gnao1, Ikbkb, Canx, Gnaq, Map2k3, Creb1, Map2k6, Hspa5, Tshr, Gnai2, Igf1r
